Gamma-carboxylation of protein precursors
Homo sapiens, miEAA, miRPathDB Reactome mature

microRNAs (2):
- hsa-miR-302d-5p
- hsa-miR-302b-5p
